# GSM1 (Zn(II)2Cys6 transcription factor GSM1)

Organism: Saccharomyces cerevisiae
Source: TFLink, small- and large-scale evidence

Targets (150):
ACH1, ACP1, ADE16, ADE3, ADR1, AIM19, AIM46, APL6, ART5, ASP3-1, ASP3-2, ASP3-3, ASP3-4, ATF1, ATG33, ATP18, ATP5, BOP3, BUD9, CDC19, CDC6, CNA1, COP1, COX5A, COX8,
COX9, CRP1, CYT1, DAP1, DBP6, DIA3, DPS1, DSN1, ECM8, EMC6, ERG28, ERG6, ERO1, FAA4, FET3, FPR1, GCD11, GCR1, GCV3, GFA1, GOT1, GRX5, GSM1, GYL1, HAP4,
HAT2, HIR2, HRP1, HSC82, HTZ1, KEX2, KIN1, KRE33, MAD1, MAG2, MCH4, MCM5, MDM20, MEX67, MGR2, MRS6, MTR4, NAT1, NCL1, NDD1, NEW1, NUP42, ORM2, OXR1, OYE2,
PET54, PHM6, PIL1, PIN4, PKP1, PKR1, PLB2, PMP1, PUS1, RDL1, RPA135, RPL11A, RPL11B, RPL14A, RPL14B, RPL16A, RPL16B, RPL18A, RPL1A, RPL20A, RPL26B, RPL2A, RPL30, RPL33B, RPL43B,
RPL4A, RPL5, RPL6B, RPP1B, RPP2B, RPS13, RPS14A, RPS23B, RPS27B, RPS28B, RPS8A, RRP5, RTS3, SAR1, SCD5, SDS23, SEC8, SKO1, SML1, SPO19, SSS1, SVF1, SVL3, SWI1, TGL1,
TIM17, TIM18, TMT1, TOA2, TRM44, TRX1, TRX2, TVP18, TY2B-GR2, TY2B-OR2, VMA11, VPS33, VPS55, VPS68, VTC1, WAR1, WHI2, YCH1, YCK1, YOP1, YRF1-3, YRF1-4, YRF1-6, YRF1-7, ZPR1
